Set: PMC10087102-LSA-2023-02054 TableS3.xlsx-shAgo2 P-Adj 0 001 Up-gene Id
Species: Homo sapiens
Database: Enrichr library Rummagene signatures
Study: PMC10087102
Set type: gene sets mined from supplementary tables of open-access papers
Resource: https://rummagene.com/

Labelled up (1499):
AARD ABCA4 ABCA6 ABCA8 ABCA9 ABCB1 ABCB4 ABCD2 ABHD1 ABHD8 ABI3BP ABLIM1 ABLIM3 ABR ACADL ACAP3 ACBD4 ACE ACOT12 ACOXL ACP3 ACSBG1 ACSM3 ACSS3 ACTA2
ACVR1C ACVRL1 ADAM12 ADAMTS16 ADAMTS18 ADAMTS19 ADAMTS6 ADAMTS8 ADCY7 ADGRG2 ADGRG6 ADGRL3 ADGRV1 ADM ADORA1 ADRA1B ADRB2 AFF2 AFF3 AGBL1 AGMO AGRN AGTR1 AHNAK2 AHR
AKAP6 ALDH1A2 ALDH1A3 ALDH1L1 ALOX12B ALOX5 ALOXE3 ALPG ALPI ALPK1 ALPP ALX1 AMPD3 ANGPT1 ANKH ANKK1 ANKRD24 ANKRD29 ANKRD31 ANKRD34B ANKRD6 ANKS1B ANO4 ANTXR2 ANXA3
ANXA4 ANXA9 AOAH AP1S2 APBA1 APCDD1 APH1B AQP4 AQP6 ARAP2 ARAP3 ARFGEF3 ARHGAP20 ARHGAP23 ARHGAP24 ARHGAP28 ARHGAP33 ARHGEF10L ARHGEF16 ARHGEF28 ARHGEF37 ARHGEF5 ARMC12 ARMC3 ARMCX2
ARSJ ASTN1 ASXL3 ATF3 ATG10 ATOH8 ATP12A ATP2B3 ATP2C2 ATP6V1C2 ATP8B1 ATP8B4 AVPR1B B3GALT5 B3GALT6 B3GAT2 BAALC BACH2 BARHL2 BASP1 BATF3 BCAS1 BCHE BCL11B BCO1
BEST1 BEX1 BEX2 BHLHA15 BIK BIRC3 BLNK BMF BMP2 BMP3 BMP5 BMP6 BMPR1B BNC1 BOLL BRINP2 BSPRY BTBD16 BTBD19 BTC BTG2 BTG4 BTN2A1 BTN2A2 BTN2A3P
C1QL3 C1QL4 C1QTNF1 C1QTNF2 C1R C1RL C2CD2 C2CD4A CA12 CA2 CA4 CA8 CABCOCO1 CACNA2D3 CACNB1 CACNB2 CADPS CADPS2 CALCA CALCR CALCRL CALHM5 CAMK1D CAMK1G CAMK2B
CAMK4 CAPN13 CAPN8 CAPS2 CARD6 CARMIL1 CASP8 CAST CATSPERB CATSPERG CAV1 CAV2 CBARP CBY2 CCBE1 CCDC110 CCDC141 CCDC149 CCDC169-SOHLH2 CCDC175 CCDC177 CCDC178 CCDC192 CCDC3 CCDC33
CCDC68 CCDC7 CCDC80 CCDC9B CCER2 CCN2 CCN3 CCND1 CCT6B CD200 CD24 CD247 CD274 CD36 CD83 CDA CDC42BPG CDCP1 CDH18 CDH20 CDH3 CDH8 CDHR3 CDIN1 CDK15
CDK18 CDK6 CDKL2 CDKN1A CDKN3 CDNF CDO1 CEACAM1 CEACAM5 CEACAM6 CEACAM7 CEBPA CELF2 CERKL CFAP299 CFAP300 CFAP53 CFAP73 CFAP74 CGA CGNL1 CGREF1 CHMP4C CHODL CHRD
CHRDL1 CHRM5 CHSY3 CKMT2 CLDN1 CLIC4 CLIC5 CLIP3 CLMP CLSTN2 CLU CLVS2 CMBL CMKLR2 CNGA1 CNKSR2 CNNM1 CNTN1 CNTNAP2 CNTNAP3 CNTNAP3B CNTNAP3C CNTNAP5 COCH COL12A1
COL14A1 COL19A1 COL25A1 COL28A1 COL4A3 COL4A4 COL4A5 COL4A6 COL8A1 COLEC10 CPA6 CPE CPED1 CPM CPNE4 CPNE7 CPQ CPT1C CR1 CR1L CR2 CRABP1 CREG1 CREG2 CREM
CRIP3 CROCC CRYBG1 CRYBG2 CRYL1 CSRNP3 CSRP1 CSTL1 CTNNA3 CTSZ CTTNBP2 CXCL1 CXCL16 CXCL2 CXCL3 CXXC4 CYFIP2 CYGB CYP1A1 CYP1B1 CYP2C18 CYP2S1 CYP3A5 CYP4X1 CYS1
DACT1 DAND5 DAPK2 DCDC2 DCHS2 DCLK1 DCLK3 DCST2 DDR1 DDX60 DEPP1 DGKB DHRS13 DHRS2 DHRS3 DLC1 DLG2 DLGAP2 DLX4 DLX6 DMD DMKN DMRT1 DMRTA1 DNAH17
DNAH2 DNAH5 DNAI3 DNAJC22 DNAJC5G DOC2B DPP4 DPY19L2 DPY19L2P1 DPY19L2P2 DPYD DPYSL3 DRAM1 DRAXIN DRC11 DRC5 DSCAM DSCAML1 DTNA DUSP4 DUSP5 DUSP6 DYNC1I1 EBF1 EBF2
ECHDC2 ECHDC3 EDA2R EDAR EDARADD EDIL3 EFCAB3 EFEMP1 EFHB EFNA5 EGF EGFLAM EGR1 ELAPOR2 ELAVL4 ELL2 ELOVL7 ENC1 ENHO ENPEP ENPP2 ENPP3 ENPP5 ENPP6 ENTPD1
ENTREP2 EPB41L4A EPCAM EPDR1 EPHA3 EPHA5 EPHA6 EPHA7 EPM2AIP1 EPPK1 EQTN ERBB3 ERBB4 ERG ESRP1 ESRP2 ESYT3 ETS1 ETV1 ETV4 ETV5 EVA1C EXD1 FA2H FAIM2
FAM111A FAM131B FAM131C FAM13C FAM163A FAM171B FAM178B FAM20A FAM221A FANCF FAS FAT3 FAT4 FAXDC2 FBLN7 FBXO17 FBXO27 FBXO44 FBXO6 FCGRT FER1L5 FEZF1 FGF1 FGF12 FGF13
FGF5 FGF9 FGL1 FIGNL2 FILIP1 FKBP9 FLRT2 FLRT3 FLT3 FMN1 FMNL1 FOSL1 FOXA1 FOXA3 FOXN4 FREM1 FRMD5 FRMPD1 FRMPD2 FRMPD2B FRMPD4 FRZB FST FSTL4 FUT1
FXYD5 FZD3 GADD45G GADL1 GALC GALNT14 GALNT3 GALNT5 GALNTL6 GAP43 GAREM2 GAS2 GAS2L2 GAS2L3 GCNT2 GDF15 GDNF GEM GFAP GFRA1 GFRA2 GHR GJB2 GLDN GLI3
GLIS1 GLIS3 GLRX GLYAT GMPR GNG11 GNG12 GNG2 GOLT1A GPA33 GPC3 GPLD1 GPM6A GPNMB GPR146 GPR173 GPR19 GPR37 GPR39 GPR85 GPRC5A GPRIN3 GRAMD2A GRAMD2B GRB14
GRB7 GREM1 GREM2 GRHL1 GRHL3 GRIA3 GRID2 GRIP1 GRM3 GRM5 GSAP GSDMA GSTO2 GSTT2 GSTT2B GUCY1A2 GUCY2D H2AC4 H2AC8 H2AJ H6PD HACD4 HAMP HAND2 HBEGF
HDAC9 HES2 HES7 HEYL HFE HGF HHAT HHIP HID1 HLA-DMB HLA-DOA HLA-DQB1 HLA-DQB2 HLA-DRB1 HLA-DRB3 HLA-DRB4 HLA-DRB5 HMCN1 HMGCLL1 HMGCS1 HOPX HOXD1 HPGD HPSE2 HS3ST1
HS3ST5 HS6ST3 HSBP1L1 HSPA2 HTR1D HTR6 HTR7 ICA1 IFI44L IFIH1 IFIT1 IFIT1B IFIT2 IFNLR1 IGDCC4 IGFBP5 IGFBP7 IGFBPL1 IGSF10 IKZF2 IKZF3 IL12A IL15 IL20RA IL22RA1
IMMP2L INAVA INHBA INPP4B INPP5D INSC INSYN2B IP6K3 IQCM IQCN IRF4 IRF5 IRX6 ISG20 ISM2 ITGA1 ITGA2 ITGA4 ITGB8 ITPR1 JADE2 JAG1 JAKMIP2 JAM2 JCAD
JUP KBTBD11 KCNA3 KCNAB2 KCNB2 KCND2 KCNH1 KCNH3 KCNJ2 KCNJ3 KCNJ5 KCNK1 KCNK2 KCNK6 KCNMA1 KCNMB3 KCNQ4 KCNS3 KCP KCTD16 KHDC1 KHDC1L KIAA0040 KIAA0319 KIAA1217
KIAA2012 KIF19 KIRREL3 KLHDC8A KLHDC9 KLHL14 KLHL15 KLHL3 KLHL31 KLHL32 KLRD1 KPNA7 KRT19 KRT8 KSR2 KYNU L3MBTL4 LAMA4 LAMB1 LAMP3 LBH LCN12 LCP1 LGALS3 LGALS3BP
LGALS8 LGI2 LGR5 LGR6 LHFPL1 LHFPL4 LHX4 LHX8 LHX9 LIF LIFR LIMCH1 LIN7A LIPG LIPH LMCD1 LMNTD1 LMOD1 LNX1 LRAT LRFN3 LRP1B LRRC1 LRRC7 LRRC8D
LRRC9 LRRIQ1 LRRK1 LRRTM3 LRRTM4 LSAMP LSR LTBP1 LTBP2 LURAP1L LYPD5 LYPD6 LYPD6B MAGI2 MAL2 MAML2 MAML3 MAN1C1 MANSC4 MAOA MAP1LC3B MAP1LC3B2 MAP2 MAP2K5 MAP4K1
MAP7 MAPK13 MAPK4 MARCHF10 MARVELD2 MARVELD3 MAST4 MAT1A MB21D2 MBOAT1 MBP MCC MCMDC2 MCTP1 MCTP2 MDFIC ME3 MEF2C MEI1 MEIOC MELTF MEOX2 MEST MET MFAP2
MFSD6 MGAT4C MGMT MGST1 MICA MICB MICOS10 MIF4GD MKRN3 MKX MLH1 MLH3 MLKL MLLT11 MLPH MME MMP28 MNDA MNS1 MOB3B MORN3 MOXD1 MPP7 MPZL2 MRAP2
MRO MSRB3 MTMR7 MTUS1 MUC19 MVP MX1 MX2 MYB MYD88 MYH15 MYH7B MYLIP MYO10 MYO15B MYO1D MYO1H MYO3B MYO5B MYO6 MYO7A MYOM1 MYOM2 MYORG MYPN
NAALAD2 NABP1 NALCN NANOS3 NAV3 NCALD NCKAP5 NCMAP NCOA7 NDST4 NECAB1 NEDD4L NEDD9 NEFL NEK8 NELL2 NFAM1 NFATC2 NFATC4 NFIB NFKBIB NIBAN1 NKAIN2 NKX2-8 NLGN1
NLRC5 NLRP1 NME5 NMNAT3 NOL4 NOS1 NOX4 NPAS3 NPFFR2 NPNT NPPC NPR1 NPR2 NR2E1 NR2E3 NR3C1 NR3C2 NR4A2 NR5A2 NRCAM NREP NRG4 NRP1 NRP2 NT5M
NTM NTMT2 NTN4 NWD2 NXPH2 NYNRIN OCIAD2 OCLN OGFRL1 OLFM2 OLFML2B ONECUT3 OPCML OPN3 OR14J1 OR2J1 OR2J2 OR2J3 OSBPL7 OSMR OSR1 OSTN OTOF OTOGL OTULINL
OVOL2 P2RX7 P3H2 P4HTM PACSIN1 PADI2 PAK5 PALMD PAM PAPLN PAPPA PAPPA2 PAPSS2 PAQR5 PAQR9 PARD3B PARM1 PARP12 PARP14 PARP8 PATL2 PAX9 PCDH11X PCDH11Y PCDH15
PCDH18 PCDHB11 PCDHB12 PCDHB13 PCDHB2 PCDHB8 PCED1B PCK1 PCLO PCP4L1 PCYOX1L PDE10A PDE11A PDE1A PDE4D PDE5A PDE7B PDE8B PDGFD PDGFRL PDIK1L PDK4 PDLIM3 PDPN PDZRN4
PEAR1 PEG10 PGAM2 PGR PHACTR1 PHLDA3 PHYH PIEZO2 PIGV PIK3AP1 PIK3R5 PKIA PKIB PLA2G4A PLA2G7 PLAAT1 PLAC1 PLBD1 PLCL1 PLCXD2 PLD1 PLEK2 PLEKHA6 PLEKHA7 PLEKHF1
PLEKHG1 PLEKHG2 PLEKHN1 PLK2 PLK3 PLP2 PLPP2 PLPPR5 PLXDC1 PLXNA2 PLXNA4 PMAIP1 PNMA2 POLR2I POM121L2 POU2AF1 POU2AF3 POU6F2 PPARGC1A PPEF1 PPFIA2 PPL PPM1H PPP1R14C PPP1R1A
PPP1R1C PPP1R36 PPP1R9A PPP2R2B PRDM13 PRDM8 PRELID2 PRICKLE2 PRIMPOL PRKCH PRKCQ PRKG1 PRKG2 PRKN PRLR PROCR PROK2 PROM2 PROX1 PRR16 PRRT3 PRRX2 PRSS12 PRSS16 PRSS23
PRUNE2 PSD3 PSG1 PSG3 PSG4 PSG6 PSG7 PSG8 PSG9 PTCHD1 PTCHD4 PTGER2 PTGER3 PTGFR PTGR1 PTPN20 PTPN6 PTPRB PTPRD PTPRG PTPRK PTPRO PTPRR PTPRZ1 PYHIN1
QPCT QRFPR RAB27B RAB38 RAD21L1 RAI14 RAI2 RANBP2 RANBP3L RAPGEF3 RARB RASAL1 RASGRF2 RASGRP1 RASGRP3 RASL10B RASSF5 RASSF6 RASSF9 RAX RBM24 RBM47 RBMS3 RBP7 RCAN2
RCN3 RCOR2 RDH16 RDM1 REEP2 RERG RETREG1 RFFL RFTN1 RFTN2 RFX3 RFX6 RGS16 RGS2 RGS3 RGS4 RGS6 RGS7 RGS7BP RGS9 RHBG RHOBTB1 RHOU RHOV RIC3
RIMS1 RIMS2 RIOX1 RNF122 RNF128 RNF144B RNF152 RNF180 RNF182 RNF213 RNLS ROR1 ROR2 RPGRIP1 RPH3AL RPS27L RSAD2 RSPO2 RSPO3 RUNX2 RUNX3 RYR1 RYR2 S100Z S1PR1
SACK1B SACK1H SAMD13 SAMD4A SAT1 SAXO1 SCARA5 SCIN SCN1A SCN2A SCN3A SCN9A SELENBP1 SELENOP SEMA3A SEMA3B SEMA3D SEMA3E SEMA5B SEMA6B SEMA6D SERPINB1 SERTAD1 SETBP1 SFN
SFRP4 SFXN3 SGCE SGCG SGK1 SGPP2 SH3GL2 SH3RF2 SH3RF3 SHC3 SHC4 SHROOM3 SHROOM4 SIDT1 SIL1 SIM1 SIPA1L2 SIRT5 SIX3 SKAP1 SLC10A4 SLC14A2 SLC15A1 SLC16A12 SLC16A14
SLC16A6 SLC16A7 SLC18A2 SLC1A1 SLC22A3 SLC24A3 SLC25A21 SLC27A2 SLC27A6 SLC28A1 SLC28A3 SLC2A12 SLC2A14 SLC2A3 SLC30A10 SLC35F4 SLC38A11 SLC40A1 SLC41A2 SLC44A3 SLC44A5 SLC45A1 SLC4A10 SLC4A4 SLC4A9
SLC5A8 SLC60A1 SLC66A3 SLC6A12 SLC8A1 SLC9A7 SLCO2A1 SLCO3A1 SLCO4C1 SLFN11 SLFN12 SLFN12L SLFN13 SLIT3 SMIM3 SMIM36 SMOC2 SMPDL3A SNAI1 SNAP25 SNAP91 SNCA SNCAIP SNTB1 SNX19
SNX31 SOHLH2 SORBS2 SORCS1 SOWAHB SOWAHC SOX4 SOX5 SP110 SP140 SP140L SP5 SP7 SPAAR SPAG6 SPATA6L SPHK1 SPINK2 SPINT1 SPINT2 SPOCK1 SPRED2 SPRY4 SPTB SPTBN4
SPTSSB SQOR SRCIN1 SRGAP1 SRGAP3 SSBP2 SSUH2 ST6GALNAC2 ST6GALNAC3 ST6GALNAC5 ST8SIA2 ST8SIA4 ST8SIA6 STAC STARD4 STARD6 STAT4 STAT5A STC1 STEAP1 STEAP1B STEAP2 STING1 STK31 STK32A
STMN1 STMND1 STRC STRCP1 STX11 STXBP6 STYK1 SULT1C2 SUSD3 SVIL SVOPL SYBU SYCP2L SYNM SYNPO SYNPO2 SYT1 SYT11 SYT16 SYT9 SYTL1 SYTL2 TAC1 TAFA2 TBC1D1
TBC1D5 TBC1D8B TBCB TBX4 TBXAS1 TBXT TC2N TCF21 TCF4 TDRD12 TDRD5 TDRP TEC TEKTIP1 TENM1 TENM3 TENT5A TENT5B TESMIN TEX14 TFAP2E TFCP2L1 TFPI TGFA TGM2
THBS1 THNSL2 THPO THRB THSD4 THSD7A TICAM1 TJP3 TLCD1 TLE6 TLR1 TLR3 TLR5 TLX1 TM6SF1 TMBIM1 TMCC3 TMEM100 TMEM130 TMEM132E TMEM144 TMEM150C TMEM154 TMEM178A TMEM178B
TMEM200B TMEM200C TMEM229B TMEM72 TMEM74 TMEM8B TMTC2 TNFAIP2 TNFAIP8 TNFRSF10A TNFRSF10B TNFRSF10C TNFRSF10D TNFRSF11A TNXA TNXB TOX3 TP53TG5 TPD52L1 TPPP TRANK1 TRERF1 TRHDE TRIAP1 TRIB1
TRIB2 TRIM10 TRIM15 TRIM38 TRIM46 TRIM54 TRIM7 TRIM9 TRIO TRMT9B TRPC4 TRPC6 TRPM3 TRPV5 TRPV6 TSHR TSLIG3C TSLP TSPAN12 TSPAN33 TSPAN8 TSSK6 TTC23L TTC34 TTC39A
TTC6 TTC9 TTLL6 TTN TUBG2 TWIST1 TXK TXLNB UBE2L6 UGT8 ULBP1 ULBP2 ULBP3 ULK2 UNC5C UPP2 UQCRFS1 UQCRFS1P1 USH1G VAMP5 VAMP8 VAT1L VCAN VEGFC VEPH1
VGLL3 VPS9D1 VSTM2B VWA2 VWA5B1 VWDE WDR72 WDR86 WIF1 WIPF3 WNT16 WNT4 WNT7B WNT8B XKR5 XKRX YBX2 ZBTB16 ZBTB20 ZC2HC1C ZC3H6 ZCWPW1 ZDHHC11 ZDHHC11B ZFHX2
ZFP14 ZFP28 ZFP30 ZFP36 ZFP82 ZIK1 ZKSCAN7 ZMAT3 ZNF107 ZNF117 ZNF146 ZNF160 ZNF208 ZNF221 ZNF235 ZNF25 ZNF260 ZNF274 ZNF284 ZNF329 ZNF347 ZNF354C ZNF382 ZNF383 ZNF385B
ZNF385C ZNF418 ZNF420 ZNF426 ZNF429 ZNF438 ZNF45 ZNF471 ZNF483 ZNF486 ZNF490 ZNF493 ZNF506 ZNF557 ZNF558 ZNF566 ZNF569 ZNF582 ZNF583 ZNF585A ZNF585B ZNF595 ZNF600 ZNF607 ZNF665
ZNF667 ZNF670 ZNF679 ZNF708 ZNF711 ZNF716 ZNF718 ZNF722 ZNF726 ZNF728 ZNF729 ZNF732 ZNF735 ZNF780A ZNF780B ZNF790 ZNF804A ZNF852 ZNF880 ZNF90 ZNF91 ZNF99 ZP3 ZSCAN18
